# heme transmembrane transport

Organism: Sus scrofa
Source: Gene Ontology annotations
Aspect: biological process
Evidence codes: IEA electronic annotation

The process in which heme, any compound of iron complexed in a porphyrin (tetrapyrrole) ring, is transported from one side of a membrane to the other by means of some agent such as a transporter or pore.

Genes annotated directly (2):
- ABCB6 (ATP binding cassette subfamily B member 6): involved in, IEA
- ABCC5 (ATP binding cassette subfamily C member 5): involved in, IEA

Identifier: GO:0035351
Synonyms: heme membrane transport
Parent terms: is a heme transport; is a iron ion transmembrane transport
